Organism: Xenopus laevis
Source: Gene Ontology annotations
Aspect: biological process
Evidence codes: IEA electronic annotation; ISS sequence or structural similarity

Genes annotated directly (2):
- cars2.L: acts upstream of or within, IEA; ISS
- cars1.S: acts upstream of or within, IEA; ISS

GO term: cysteinyl-tRNA aminoacylation
The process of coupling L-cysteine to cysteinyl-tRNA, catalyzed by cysteinyl-tRNA synthetase. A cysteinyl-tRNA synthetase is a class-I synthetase. The activated amino acid is transferred to the 2'-OH group of a cysteine-accepting tRNA. The 2'-O-aminoacyl-tRNA will ultimately migrate to the 3' position via transesterification.
Identifier: GO:0006423
Parent terms: is a tRNA aminoacylation for protein translation
